Disease: pancreatic intraductal papillary-mucinous neoplasm
Species: Rattus norvegicus
Database: Alliance of Genome Resources disease annotations
Description: A pancreatic cancer that is characterized as a slow-growing epithelial neoplasm with ductal differentiation that arises from the exocrine pancreas and grows mostly within the pancreatic ducts.
Identifier: DOID:7575
Synonyms: IPMN
Parent terms: is a malignant exocrine pancreas neoplasm
Evidence codes: IEA electronic annotation

Associated genes (3):
- Akt1 (AKT serine/threonine kinase 1): implicated via orthology, IEA based on AKT1 (Hsa)
- Tp53 (tumor protein p53): implicated via orthology, IEA based on TP53 (Hsa)
- Vegfd (vascular endothelial growth factor D): marker via orthology, IEA based on VEGFD (Hsa)
